# Germinoma

Organism: Homo sapiens
Source: Enrichr library Rare Diseases GeneRIF ARCHS4 Predictions
Set type: genes associated with a disease
Resource: https://www.ncbi.nlm.nih.gov/gene/about-generif

Genes (200):
ABCC1, ABCD1, ABTB2, ACIN1, ADAR, AHCY, APH1A, ARHGEF11, ARHGEF16, ATXN1L, ATXN2L, B4GALT5, BAZ2A, BCL3, BLTP2, BUB1B, CAD, CARM1, CCAR2, CERS2, CHERP, CLUH, CMTR1, CNOT1, CNOT3,
CTNND1, DAG1, DAZAP1, DCAF15, DDX42, DHX37, DHX38, DLST, DNM2, DNMT1, DOT1L, DUSP5, EHD1, EHD4, EIF3B, EIF4G1, ELL, EPHB4, ERF, ESPL1, ESRP1, ETF1, F11R, FBXL19, FLVCR2,
FOXM1, G3BP1, GAK, GANAB, GATAD2A, GCN1, GNA12, GRAMD1A, GTF3C1, HCFC1, HEATR1, HELZ2, HIRA, HNRNPF, HNRNPL, HNRNPU, HNRNPUL1, HTT, HUWE1, HYOU1, ICAM1, IER3, ILF3, INCENP, INTS1,
ISY1-RAB43, JARID2, KDM3B, KDM5C, KHSRP, KIFC1, KPNB1, LARGE2, LARP1, LMNB1, LMNB2, LONP1, LRRC59, LRRK1, LSR, MAFG, MAML1, MAPKAP1, MAPKAPK2, MEPCE, MLEC, MOGS, MOV10, MYBL2, MYO1E,
NAA50, NACC1, NCAPD2, NECTIN2, NFKB2, NOP9, NPLOC4, NUP153, NUP205, NUP98, OGFR, OSBP, PABPC4, PACSIN2, PBX2, PCNX3, PES1, PHF13, PHRF1, PI4K2B, PLCB3, PODXL, POM121, POU5F1, PPRC1,
PRPF8, PRRC2A, PTBP1, PTPN1, RAB20, RAB35, RAD23B, RCC2, REXO1, RFWD3, RNF19B, RNPEP, SBNO2, SEC16A, SEC61A1, SEPHS1, SEPTIN9, SETD1A, SIN3A, SLC1A5, SLC39A1, SLC39A7, SLC4A2, SMARCD1, SMARCD2,
SMG5, SNRNP200, SP1, SPAG5, SPINDOC, SPSB1, SRC, STK24, STRN4, SUPT6H, SZRD1, TACC3, TAF4B, TCF20, TCF3, TEAD4, TENT4A, TENT5B, TICRR, TJP2, TKT, TMEM63B, TNIP1, TRAF1, TRAF7,
TRAPPC10, TRIM25, TRIM28, TRIM71, TRIP10, TRIP12, TRRAP, U2AF2, UBE2Z, UBP1, UBR4, UBTF, UPF1, USP12, USP7, VAV2, VPS37C, WDR1, WDR5, XAB2, XPO1, YBX2, ZC3H12A, ZDHHC5, ZNF217
